St 587
Homo sapiens, Probes & Drugs

Targets (6):
- ADRA1A (adrenoceptor alpha 1A): biochemical pActivity 5.26
- ADRA1B (adrenoceptor alpha 1B): biochemical pActivity 5.26
- ADRA1D (adrenoceptor alpha 1D): agonist; biochemical pActivity 6.5
- ADRA2A (adrenoceptor alpha 2A): biochemical pActivity 6.82
- ADRA2B (adrenoceptor alpha 2B): biochemical pActivity 6.82
- ADRA2C (adrenoceptor alpha 2C): biochemical pActivity 6.82
